# ubiquitin-like modifier activating enzyme activity

Organism: Gallus gallus
Source: Gene Ontology annotations
Aspect: molecular function
Evidence codes: IEA electronic annotation

Catalysis of the activation of small proteins, such as ubiquitin or ubiquitin-like proteins, through the formation of an ATP-dependent high-energy thiolester bond.

Genes annotated directly: enables, IEA (9):
- NAE1 (NEDD8 activating enzyme E1 subunit 1)
- CCDC9 (coiled-coil domain containing 9)
- UBA2 (ubiquitin like modifier activating enzyme 2)
- UBA6 (ubiquitin like modifier activating enzyme 6)
- UBA7 (ubiquitin-like modifier activating enzyme 7)
- UBA5 (ubiquitin like modifier activating enzyme 5)
- UBA3 (ubiquitin like modifier activating enzyme 3)
- ATG7 (autophagy related 7)
- MOCS3 (molybdenum cofactor synthesis 3)

Identifier: GO:0008641
Parent terms: is a ligase activity, forming carbon-sulfur bonds; is a catalytic activity, acting on a protein; is a ATP-dependent activity
Child terms with annotated genes: ubiquitin activating enzyme activity (2); Atg12 activating enzyme activity (1); Atg8 activating enzyme activity (1); FAT10 activating enzyme activity (1); NEDD8 activating enzyme activity (2); SUMO activating enzyme activity (1); URM1 activating enzyme activity (1); UFM1 activating enzyme activity (1)
